positive regulation of gene expression
Candidozyma auris, Gene Ontology annotations

Any process that increases the frequency, rate or extent of gene expression. Gene expression is the process in which a gene's coding sequence is converted into a mature gene product (protein or RNA).

Identifier: GO:0010628
Parent terms: is a regulation of gene expression; is a positive regulation of macromolecule biosynthetic process
Regulates: positively regulates gene expression
Child terms with annotated genes: positive regulation of RNA splicing (1); positive regulation of translation (2); positive regulation of gene expression, epigenetic (3); negative regulation of mRNA catabolic process (3)
Aspect: biological process
Evidence codes: IEA electronic annotation

Genes annotated directly (1):
- B9J08_001611: acts upstream of or within, IEA

Further genes annotated to more specific terms (9):
B9J08_001439, B9J08_002649, GCN5, B9J08_001192, B9J08_000704, B9J08_001911, B9J08_001138, CJI97_005470, B9J08_004991
